Organism: Homo sapiens
Source: Harmonizome dataset WikiPathways Pathways 2024
Set type: pathway
Association: protein-pathway associations from curated pathways
Measurement: association by literature curation

Genes (36):
AKT1, AKT1S1, CDC42, DDIT4, DDIT4L, EIF4EBP1, FKBP1A, HMGCR, IDI1, MAPKAP1, MLST8, MTOR, PRKAA1, PRKAA2, PRKAB1, PRKAB2, PRKAG1, PRKAG2, PRKAG3, PRKCA, PRR5, PRR5L, RAC1, RHEB, RICTOR,
RPS6KB1, RPTOR, RRAGA, RRAGB, RRAGC, RRAGD, TSC1, TSC2, ULK1, ULK2, ULK3

Gene set: Target of rapamycin signaling
Link: https://www.wikipathways.org/pathways/WP1471.html
